mesomelia
Homo sapiens, Harmonizome dataset HPO Gene-Disease Associations

Shortening of the middle parts of the limbs (forearm and lower leg) in relation to the upper and terminal segments. (Human Phenotype Ontology, HP_0003027)

Link: http://compbio.charite.de/hpoweb/showterm?id=HP:0003027
Set type: phenotype
Association: gene-phenotype associations by mapping disease genes to disease phenotypes
Measurement: association by data aggregation

Genes (10):
ACAN FLNA GDF5 IFT80 LBR NPR2 ROR2 SHOX TBX15 WNT5A
